GO term: positive regulation of IRE1-mediated unfolded protein response
Species: Homo sapiens
Database: Gene Ontology annotations
Description: Any process that activates or increases the frequency, rate or extent of the IRE1-mediated unfolded protein response.
Identifier: GO:1903896
Synonyms: positive regulation of endoplasmic reticulum unfolded protein response; IRE1 signaling; positive regulation of IRE1 branch of UPR; positive regulation of UPR signaling by IRE1 stress sensor; up regulation of endoplasmic reticulum unfolded protein response; IRE1 signaling; up regulation of IRE1 branch of UPR; up regulation of IRE1-mediated unfolded protein response
Parent terms: is a positive regulation of endoplasmic reticulum unfolded protein response; is a regulation of IRE1-mediated unfolded protein response
Regulates: positively regulates IRE1-mediated unfolded protein response
Aspect: biological process
Evidence codes: IDA direct assay; TAS traceable author statement

Genes annotated directly (8):
- AGR2 (anterior gradient 2, protein disulphide isomerase family member): involved in, IDA PMID:23220234
- TMEM33 (transmembrane protein 33): involved in, IDA PMID:26268696
- PTPN1 (protein tyrosine phosphatase non-receptor type 1): involved in, TAS PMID:22013210
- BBC3 (BCL2 binding component 3): involved in, TAS PMID:22013210
- BCL2L11 (BCL2 like 11): involved in, TAS PMID:22013210
- DAB2IP (DAB2 interacting protein): involved in, TAS PMID:22013210
- BAX (BCL2 associated X, apoptosis regulator): involved in, TAS PMID:22013210
- BAK1 (BCL2 antagonist/killer 1): involved in, TAS PMID:22013210
